autosomal recessive nonsyndromic deafness 28
Drosophila melanogaster, Alliance of Genome Resources disease annotations

An autosomal recessive nonsyndromic deafness that is characterized by prelingual onset with severe to profound, stable hearing loss and has material basis in mutation in the TRIOBP gene on chromosome 22q13.

Identifier: DOID:0110486
Synonyms: autosomal recessive deafness 28; autosomal recessive nonsyndromic hearing loss 28; DFNB28; TRIOBP-related condition; TRIOBP-related disorders
Parent terms: is a autosomal recessive nonsyndromic deafness
Evidence codes: IEA electronic annotation

Associated genes (1):
- osp (outspread): implicated via orthology, IEA based on TRIOBP (Hsa), Triobp (Mmu)
